Phenotype: Abnormal circulating interferon concentration
Species: Homo sapiens
Database: Human Phenotype Ontology gene annotations
Description: The concentration of an interferon is outside the limits of normal.
Identifier: HP:0011116
Synonyms: Abnormal serum interferon level; Abnormality of interferon secretion
Parent terms: is a Abnormal circulating cytokine concentration
Child terms with annotated genes: Abnormal circulating interferon-gamma concentration (25); Increased circulating Interferon-alpha concentration (1)

Genes in whose patients this phenotype was looked for and not seen (1):
- OAS2 (2'-5'-oligoadenylate synthetase 2): autoimmune interstitial lung, joint, and kidney disease (OMIM:621409, 0/1)

Further genes annotated to more specific terms (25):
CD247, STXBP2, RNASEH2C, IFIH1, STAT1, STAT4, RNASEH2B, IL2RA, RNASEH2A, RNU7-1, POLA1, ANKRD55, LSM11, ADAR, PSMB9, PTPN2, STX11, SP110, UNC13D, PSMB8, PRF1, IL2RB, TREX1, SAMHD1, PTPN22
